# LINC01589

Organism: Homo sapiens
Source: Enrichr library lncHUB lncRNA Co-Expression
Set type: genes whose expression correlates most with the named gene across public RNA-seq samples
Resource: https://amp.pharm.mssm.edu/lnchub/

Genes (100):
AKR1B10, AKR1C1, AKR1C2, AKR1C3, ALG1L1P, APRT, ARMC7, BOLA2-SMG1P6, BOLA2B, BRMS1, BUD31, C19orf33, CAGE1, CAPNS2, CBLC, CBR1, CDC26, CFAP251, CKS1B, CLDND2, CLMB, COA6, CYP4F11, ETFB, FTL,
G6PD, GCLM, GJB5, GPR87, GPX2, GSR, GSTP1, HSCB, HSPB1, HTATIP2, JAML, JPT1, KPNA7, LAD1, LAMTOR4, LBHD2, LSM8, LSMEM2, LY6D, LYLDT1, ME1, MMACHC, MRPL14, MRPL52, MRPS24,
MVD, NDUFS6, NOP10, NQO1, NT5C, OR14J1, PANX2, PGD, POLE4, POP7, PSMC1, PSMG3, PTCD1, PTGR1, PTTG2, PUSL1, RAD9A, RHOV, RSPH9, S100A11, SACK1A, SDC1, SEM1, SFN, SH2D3A,
SLA2, SLC36A3, SPATA45, SRXN1, SURF2, TALDO1, TEN1, TGIF2-RAB5IF, TM4SF19-DYNLT2B, TMEM92, TNFRSF18, TP63, TRADD, TRIM16, TRIM16L, TSLIG1, TXN, TXNDC17, UBALD2, UFSP1, UQCC3, URGCP-MRPS24, VAMP8, WNT7B, ZNF593
